HULC complex
Nakaseomyces glabratus CBS 138, Gene Ontology annotations

A ubiquitin ligase complex that contains two RING finger proteins, which have ubiquitin ligase activity, in addition to a protein with ubiquitin-conjugating enzyme activity; catalyzes the ubiquitination of histone H2B at lysine 119 (or the equivalent residue). In Schizosaccharomyces the subunits are Rhp6, Shf1, Brl2/Rfp1 and Brl1/Rfp2.

Identifier: GO:0033503
Parent terms: is a ubiquitin ligase complex; is a ubiquitin conjugating enzyme complex; part of chromatin
Aspect: cellular component
Evidence codes: IEA electronic annotation

Genes annotated directly (2):
- BRE1 (E3 ubiquitin-protein ligase BRE1): part of, IEA
- RAD6 (E2 ubiquitin-conjugating protein RAD6): part of, IEA
